Organism: Homo sapiens
Source: DisGeNET, curated associations
Class: Disease or Syndrome

Associated genes (9):
- TBP (TATA-box binding protein): score 0.90; CTD, GENOMICS_ENGLAND, ORPHANET; 0 papers
- NQO1 (NAD(P)H quinone dehydrogenase 1): score 0.31; CTD; 1 papers
- HMOX1 (heme oxygenase 1): score 0.31; CTD; 1 papers
- HSPA5 (heat shock protein family A (Hsp70) member 5): score 0.31; CTD; 1 papers
- HSPA8 (heat shock protein family A (Hsp70) member 8): score 0.31; CTD; 1 papers
- P4HB (prolyl 4-hydroxylase subunit beta): score 0.31; CTD; 1 papers
- ATP5F1B (ATP synthase F1 subunit beta): score 0.30; CTD; 1 papers
- PDIA3 (protein disulfide isomerase family A member 3): score 0.30; CTD; 1 papers
- HYOU1 (hypoxia up-regulated 1): score 0.30; CTD; 1 papers

Disease: SPINOCEREBELLAR ATAXIA 17
UMLS: C1846707
